Organism: Homo sapiens
Source: MSigDB 2026.2.Hs, GO biological process

Members (7):
PTPN2, CSF1, IL34, CSF1R, STAP1, TREM2, MST1R

Gene set: GOBP_MACROPHAGE_COLONY_STIMULATING_FACTOR_SIGNALING_PATHWAY
macrophage colony-stimulating factor signaling pathway
Exact source: GO:0038145
